# Macrophage Lacrimal Gland Mouse

Organism: Mus musculus
Source: Enrichr library CellMarker 2024
Set type: marker genes of a cell type
Resource: http://bio-bigdata.hrbmu.edu.cn/CellMarker/

Genes (21):
- Folr2 (folate receptor beta)
- Ms4a4a (membrane-spanning 4-domains, subfamily A, member 4A)
- Unc93b1 (unc-93 homolog B1, TLR signaling regulator)
- Cd14 (CD14 antigen)
- Tyrobp (TYRO protein tyrosine kinase binding protein)
- Lsp1 (lymphocyte specific 1)
- Pld4 (phospholipase D family member 4)
- C1qc (complement component 1, q subcomponent, C chain)
- Rgs1 (regulator of G-protein signaling 1)
- Pf4 (platelet factor 4)
- Cd68 (CD68 antigen)
- Srgn (serglycin)
- Gmfg (glia maturation factor, gamma)
- Clec4n (C-type lectin domain family 4, member n)
- Cxcl2 (C-X-C motif chemokine ligand 2)
- Ctss (cathepsin S)
- F13a1 (coagulation factor XIII, A1 subunit)
- Coro1a (coronin, actin binding protein 1A)
- C1qb (complement component 1, q subcomponent, beta polypeptide)
- Gatm (glycine amidinotransferase (L-arginine:glycine amidinotransferase))
- Fcgr4 (Fc receptor, IgG, low affinity IV)
